Organism: Candida parapsilosis CDC317
Source: Gene Ontology annotations
Aspect: biological process
Evidence codes: IEA electronic annotation

Genes annotated directly (1):
- CPAR2_100890 (uncharacterized protein): acts upstream of or within, IEA

GO term: plasma membrane phospholipid scrambling
The movement of a population of phospholipid molecules from one leaflet of the plasma membrane bilayer to the opposite leaflet, resulting in loss of lipid asymmetry and surface exposure of phosphatidylserine (PS) and phosphatidylethanolamine (PE).
Identifier: GO:0017121
Synonyms: PL scrambling
Parent terms: is a plasma membrane organization; is a phospholipid translocation
